# Congenital myasthenic syndrome with primary acetylcholine receptor deficiency

Organism: Homo sapiens
Source: Orphanet rare diseases and associated genes

Associated genes (4):
- CHRNA1 (cholinergic receptor nicotinic alpha 1 subunit): disease-causing germline mutation(s), PMID:36634413
- CHRNB1 (cholinergic receptor nicotinic beta 1 subunit): disease-causing germline mutation(s), PMID:10562302
- CHRND (cholinergic receptor nicotinic delta subunit): disease-causing germline mutation(s), PMID:16916845
- CHRNE (cholinergic receptor nicotinic epsilon subunit): disease-causing germline mutation(s), PMID:10211467

Identifier: ORPHA:716816
Parent terms: is a Postsynaptic congenital myasthenic syndrome
